Organism: Schizosaccharomyces pombe
Source: Gene Ontology annotations
Aspect: molecular function
Evidence codes: IMP mutant phenotype

Genes annotated directly (1):
- lcf1: enables, IMP PMID:12684881; IMP PMID:18071249

GO term: palmitoyl-CoA ligase activity
Catalysis of the reaction: ATP + palmitic acid + CoA = AMP + diphosphate + palmitoyl-CoA.
Identifier: GO:0090433
Synonyms: palmitoyl-CoA synthetase activity
Parent terms: is a long-chain fatty acid-CoA ligase activity
